# ZNF100 (zinc finger protein 100)

Organism: Homo sapiens
Source: ChEA3 tissue library, ovary
Content: genes co-expressed with the factor in samples of this tissue

Co-expressed genes (300):
ZNF681, ZNF708, ZNF253, ZNF627, ZNF99, RP11-56P9.10, CCDC125, ZSCAN30, RGS9, MORC4, PCDHA4, CLN5, GTPBP10, ZNF43, ZNF440, VPS50, ZNF268, ZNF485, RSBN1L, ZNF66, ZNF626, ZNF254, ZNF844, ASB3, ZNF730,
ZNF738, TMEM45A, OPHN1, RPAP2, CFAP92, ZNF397, ZNF124, MTRFR, MIPOL1, ZNF829, ZNF382, FAM241A, ABRAXAS1, ZC3H11D, ZNF426, SLC1A6, TBC1D8B, ZNF506, DMAC2L, RNFT2, ZNF441, KPNA5, MGA, ZNF766, FRK,
STK33, SPATA31E2P, PRSS40A, FAM228B, CPT2, C5AR2, NOPCHAP1, DPPA4, SLC38A6, ZNF677, CRX, ZNF266, ASTN2, BLOC1S6, ZNF678, SLC33A1, ZNF273, SLC35E3, ZNF564, ZNF257, ZNF788P, CYB5R4, ADAMTSL3, AL353662.1, LYRM7,
DUSP19, ZNF737, FSIP2, CDKL5, AGO3, ARMC10, ZNF26, SEPTIN7P2, L2HGDH, ZNF585B, ZNF483, KIAA1328, THUMPD1, WDPCP, YIPF4, RP11-638L3.4, TMEM192, FBXO48, CFAP69, H2BC26, GATAD1, METTL8, SUGT1, USHBP1, RP11-74M13.4,
ZKSCAN3, ZNF98, APOL4, CYP4F9P, ODF2L, ZNF595, ZNF493, ZYG11B, FTLP10, ACTR3C, ZNF563, PABPC1P13, KLRD1, AC005086.1, IFT81, CEACAM22P, ATXN3, C17orf75, HDGFL1, SAG, GPALPP1, FAM221A, OR9G9, SLC37A3, TMEM231,
UBXN2A, ZNF549, SETDB1, ZNF791, B4GALNT2, ZNF93, AC003989.4, MAB21L3, KLHL24, C2orf92, KLK2, HOOK3, WDR31, PPP1R26P3, MED15P7, H2BC21, SVOP, ZDHHC21, EIF4A2P5, ZNF101, RP11-284B18.3, TOGARAM1, TMCC1P1, ZNF429, SOD2,
ALG1L2, ZNF430, PEAK1, TMEM67, CCDC122, HNRNPA1P54, PLEKHA3, ZNF716, MRPL42, ORC4, IFT70B, SCAI, AQP6, NRSN1, CTD-2245F17.3, ZNF431, RP11-307A17.2, SFT2D2, ZDHHC15, DUXAP9, INTU, ZNF562, NSUN3, STAG2, ZNF726,
GPR137C, CA8, CDCP2, ZNF321P, ACVR1, CACNA1D, LDHAL6CP, NEGR1, MTCYBP15, LRIT2, REXO1L1P, ZPR1, RP11-484L7.2, ZNF525, RP11-1166P10.6, RP11-128B16.5, VSTM4, HLA-V, IGKV1D-12, CCNB3P1, NEDD4, ZNF529, MTND2P20, FKBP4P7, PABPC1P12,
ZNF667, DYM, ZNF793, USP33, EPB41L4A, RP11-111M22.2, ZBTB44, PIAS2, ANKRD54P1, SMAD2, RIMBP3, TOGARAM2, RAB5B, H1-2, IFNA6, UBTFL8, ZNF445, MRPL9P1, RP1-296G17.3, ZC2HC1A, PCGF6, EBPL, CACNG2, ABC7-481722F1.1, PPEF2,
AKAP4, AC005255.5, BNIP3P20, ZNF713, PNPT1, NDUFV3, MPTX1, POLB, GSTO2, PROKR1, CTA-369K23.1, MTCYBP11, ZNF322, NARS1P2, HLA-DQA1, PES1P1, IGSF21, SHISA9, DPY19L4, ZNF492, HNF4GP1, OR4K3, MTCO1P54, PSMC1P6, OR1F12P,
RABEPKP1, H2BC4, CYB5R5, ZNF208, SULT1B1, BTBD19, TMEM212, TMEM106B, TSLIG3C, SPTLC3, AC144838.2, SPMIP9, MDM4, OR5L1, KANSL1L, LCLAT1, UBE2QL1, KRT19P3, RILPL2, RP11-545A16.3, SACK1A, RP11-298C3.2, HTN1, MTND5P23, AOPEP,
KCNK16, METTL2B, SLC16A10, ZNF649, NOL9, DUX4L34, ZNF772, OR8A2P, RCC2P5, ACTR3BP2, ABCC9, ZNF451, H1-5, NME7, DISC1, RP11-59E19.3, PTBP2, RP11-349A22.2, RPS20P22, RASEF, ZNF969P, XRCC2, GS1-388B5.4, RP11-292B8.2, ZNF19
